GO term: endocytosis
Species: Rattus norvegicus
Database: Gene Ontology annotations
Description: A cellular process in which cells take up external materials or membrane constituents by the invagination of a part of the plasma membrane to form a new membrane-bounded vesicle.
Identifier: GO:0006897
Synonyms: endocytic import into cell; vesicle endocytosis
Parent terms: is a import into cell
Child terms with annotated genes: receptor-mediated endocytosis (181); pinocytosis (12); phagocytosis (139); sperm entry (1); ubiquitin-dependent endocytosis (7); caveolin-mediated endocytosis (6); presynaptic endocytosis (64); postsynaptic endocytosis (13)
Aspect: biological process
Further genes annotated only to more specific terms: 321
Evidence codes: IBA biological aspect of ancestor; IDA direct assay; IEA electronic annotation; IEP expression pattern; IMP mutant phenotype; ISO sequence orthology; ISS sequence or structural similarity; TAS traceable author statement

Genes annotated directly (41):
- Ehd2 (EH-domain containing 2): acts upstream of or within, ISO | involved in, IBA
- App (amyloid beta precursor protein): acts upstream of or within, ISO | involved in, ISS
- Snx33 (sorting nexin 33): involved in, IEA; IBA; ISO
- Stab2 (stabilin 2): involved in, IDA PMID:12181351; IEA
- Rab5a (RAB5A, member RAS oncogene family): acts upstream of or within, ISO | involved in, IMP PMID:16154939; ISS; IBA; ISO
- Syp (synaptophysin): involved in, IMP PMID:17005904
- Eqtn (equatorin): acts upstream of or within, ISO | involved in, IEA; IBA
- Rab1a (RAB1A, member RAS oncogene family): involved in, IMP PMID:21303926; ISO
- Ehd1 (EH-domain containing 1): acts upstream of or within, ISO | involved in, ISS; IBA; IEA; ISO
- Snap91 (synaptosome associated protein 91): involved in, IMP PMID:18842885
- Sort1 (sortilin 1): acts upstream of or within, ISO | involved in, ISS; IBA; ISO
- Lrp2 (LDL receptor related protein 2): involved in, IMP PMID:15670845
- Necap2 (NECAP endocytosis associated 2): involved in, IEA; ISS
- Dnm2 (dynamin 2): involved in, TAS PMID:11583995; IEA; ISO
- Micall1 (MICAL-like 1): involved in, ISS; ISO
- Dpysl2 (dihydropyrimidinase-like 2): involved in, ISS; ISO
- Hip1r (huntingtin interacting protein 1 related): involved in, IEA; IBA
- Clta (clathrin, light chain A): involved in, IEP PMID:14985443
- Cln3 (CLN3 lysosomal/endosomal transmembrane protein, battenin): acts upstream of or within, ISO | involved in, IEA
- Pik3c2a (phosphatidylinositol-4-phosphate 3-kinase, catalytic subunit type 2 alpha): involved in, ISS; ISO
- Ralbp1 (ralA binding protein 1): involved in, IMP PMID:19823667
- Hip1 (huntingtin interacting protein 1): involved in, TAS PMID:11577110; IEA; ISO
- Scamp2 (secretory carrier membrane protein 2): involved in, TAS PMID:11050114
- Cdc42 (cell division cycle 42): acts upstream of or within, ISO | involved in, IBA
- Arrb1 (arrestin, beta 1): involved in, IDA PMID:12519791; IEA
- Dnm3 (dynamin 3): involved in, IMP PMID:17880892; IEA
- Eps15 (epidermal growth factor receptor pathway substrate 15): involved in, IBA; IEA
- Ston1 (stonin 1): acts upstream of or within, ISO | involved in, IEA
- Epn1 (Epsin 1): involved in, IDA PMID:12353027
- Cd44 (CD44 molecule): acts upstream of or within positive effect, ISO
- Bin3 (bridging integrator 3): involved in, IEA; IBA
- Nucleolin (nucleolin multifunctional protein): involved in, IMP PMID:21309751
- Rab5al1 (Rab5a, member RAS oncogene family-like 1): acts upstream of or within, ISO | involved in, IMP PMID:16154939; ISS; IBA; ISO
- Myo1e (myosin IE): involved in, ISS; IBA; ISO
- C9orf72 (C9orf72, member of C9orf72-SMCR8 complex): involved in, ISS; IBA; IEA; ISO
- Arrb2 (arrestin, beta 2): involved in, IDA PMID:12600992; IEA
- Sh3gl3 (SH3 domain containing GRB2 like 3, endophilin A3): involved in, IEA; IBA
- Scamp1 (secretory carrier membrane protein 1): involved in, IDA PMID:10777571
- Ldlr (low density lipoprotein receptor): involved in, IMP PMID:17256088
- Marco (macrophage receptor with collagenous structure): acts upstream of or within, ISO | involved in, IEA
- Myo6 (myosin VI): acts upstream of or within, ISO | involved in, IEA; ISO

Genes annotated directly: involved in, IBA (32):
Ap4b1, Atp9b, Dennd1c, Ehd3, Ehd4, ENSRNOG00000066330, Eps15l1, Mib1, Myo15a, Myo19, Myo1a, Myo1b, Myo1c, Myo1d, Myo1f, Myo1g, Myo1h, Myo5a, Myo5b, Myo5c, Myo7b, Nckipsd, Pik3c3, Ppt1, Rab20,
Reps2, Rhoq, Rhou, Rhov, Sh3gl1, Sh3glb1, Sh3glb2

Genes annotated directly: acts upstream of or within, ISO (24):
- Arr3 (arrestin 3)
- Cacfd1 (calcium channel flower domain containing 1)
- Cav3 (caveolin 3)
- Cd209d (CD209d molecule)
- Chrna7 (cholinergic receptor nicotinic alpha 7 subunit)
- Clcn5 (Cl-/H+ antiporter 5)
- Clec4m (C-type lectin domain family 4 member M)
- Creg1 (cellular repressor of E1A-stimulated genes 1)
- Hras (HRas proto-oncogene, GTPase)
- Itsn1 (intersectin 1)
- Itsn2 (intersectin 2)
- Josd1 (Josephin domain containing 1)
- Kcnq2 (potassium voltage-gated channel subfamily Q member 2)
- Kcnq3 (potassium voltage-gated channel subfamily Q member 3)
- Lipa (lipase A, lysosomal acid type)
- Npc1 (NPC intracellular cholesterol transporter 1)
- Rab34 (RAB34, member RAS oncogene family)
- Rac1 (Rac family small GTPase 1)
- Rinl (Ras and Rab interactor-like)
- Shh (sonic hedgehog signaling molecule)
- Slitrk1 (SLIT and NTRK-like family, member 1)
- Snx10 (sorting nexin 10)
- Wasf2 (WASP family member 2)
- Wdr72 (WD repeat domain 72)

Genes annotated directly: involved in, IEA; ISO (7):
Lrrk2, Eea1, Snx9, Necap1, Atp6v1h, Steap2, Lrp8

Genes annotated directly: involved in, IBA; IEA; ISO (4):
Rab5c, Rab5b, Scara5, Snx18

Genes annotated directly: involved in, ISO (6):
- Inppl1 (inositol polyphosphate phosphatase-like 1)
- Dnm1 (dynamin 1)
- Dennd1a (DENN domain containing 1A)
- Picalm (phosphatidylinositol binding clathrin assembly protein)
- Rab22a (RAB22A, member RAS oncogene family)
- Tbc1d2b (TBC1 domain family, member 2B)

Genes annotated directly: involved in, IEA (4):
- Fnbp1 (formin binding protein 1)
- Rabep1 (rabaptin, RAB GTPase binding effector protein 1)
- Rabep2 (rabaptin, RAB GTPase binding effector protein 2)
- Ston2 (stonin 2)

Shown not to apply (2):
- Rab17 (RAB17, member RAS oncogene family): involved in, ISO
- Rab11b (RAB11B, member RAS oncogene family): involved in, ISO
